GO term: poly-ADP-D-ribose binding
Species: Drosophila melanogaster
Database: Gene Ontology annotations
Description: Binding to polymeric ADP-D-ribose, a polymer that is composed of poly-ADP-D-ribose units linked through 1,2-glycosidic bonds at the ribose ring.
Identifier: GO:0072572
Synonyms: pADPr binding
Parent terms: is a carbohydrate derivative binding
Aspect: molecular function
Evidence codes: IBA biological aspect of ancestor; IDA direct assay; IEA electronic annotation; ISS sequence or structural similarity

Genes annotated directly (2):
- Hpf1 (Histone PARylation factor 1): enables, IDA PMID:20088964; IBA
- Rnf146 (Ring finger protein 146): enables, IEA; IBA; ISS PMID:21478859
